Compounds and their targets, DrugCentral
Organism: Rattus norvegicus

exisulind: Akr1b1 (pIC50 6.57; enzyme)
tolrestat: Akr1b1 (pIC50 8.7; enzyme); Akr1a1 (pIC50 5.92; enzyme)
epalrestat: Akr1b1 (pIC50 8; enzyme); Akr1a1 (pIC50 5.82; enzyme)
phenindione: Alox5 (pIC50 4.82; enzyme)
fluindione: Alox5 (pIC50 5.02; enzyme)
anisindione: Alox5 (pIC50 5.04; enzyme)
tenidap: Alox5 (pIC50 5.05; enzyme); Ptgs2 (pIC50 8; enzyme); Ptgs1 (pIC50 8; enzyme)
oxametacin: Alox5 (pIC50 5.12; enzyme); Ptgs2 (pIC50 5.96; enzyme); Ptgs1 (pIC50 5.96; enzyme)
ibuproxam: Alox5 (pIC50 5.32; enzyme); Ptgs2 (pIC50 5; enzyme); Ptgs1 (pIC50 5; enzyme)
clorindione: Alox5 (pIC50 5.3; enzyme)
zileuton: Alox5 (pIC50 6.85; enzyme)
bufexamac: Alox5 (pIC50 6.89; enzyme)
masoprocol: Alox5 (pIC50 8; enzyme)
mitoguazone: Amd1 (pIC50 6; enzyme); Aoc1 (pIC50 5.82; enzyme)
ademetionine: Amd1 (pKi 4.22; enzyme)
ascorbic acid: Amy2 (pIC50 4.58; enzyme)
gabexate: Aoc3 (pKi 4.57; enzyme)
amiloride: Aoc3 (pKi 5; enzyme); Slc9a1 (inhibitor; pKi 6; transporter); Asic1 (pIC50 4.52; ion channel)
apalutamide: Ar (antagonist; pKi 7.03; transcription factor)
darolutamide: Ar (antagonist; pKi 7.96; transcription factor)
dexamethasone palmitate: Ar (pIC50 4.09; transcription factor); Fabp1 (pKi 4.66; unclassified); Nr3c1 (pIC50 7.66; transcription factor)
dexamethasone valerate: Ar (pIC50 4.09; transcription factor); Fabp1 (pKi 4.66; unclassified); Nr3c1 (pIC50 7.66; transcription factor)
lindane: Ar (pIC50 4.39; transcription factor)
mesterolone: Ar (pIC50 4.74; transcription factor)
clofenotane: Ar (pIC50 4.74; transcription factor)
cyproterone acetate: Ar (pIC50 4.74; transcription factor); Adora1 (pIC50 8.3; gpcr)
diethylstilbestrol: Ar (pIC50 4.85; transcription factor); Adra1a (pIC50 4.71; gpcr)
clomifene: Ar (pIC50 4.87; transcription factor); Adra1b (pKi 5.597; gpcr); Pgrmc1 (pKi 7.523; membrane receptor)
ethinylestradiol: Ar (pIC50 5.09; transcription factor)
testosterone propionate: Ar (pIC50 5.72; transcription factor)
fluticasone furoate: Ar (pIC50 5.73; transcription factor); Nr3c1 (pIC50 8.3; transcription factor)
norethynodrel: Ar (pIC50 5.81; transcription factor)
androstenediol: Ar (pIC50 5.86; transcription factor)
promegestone: Ar (pIC50 5.88; transcription factor)
androstenedione: Ar (pIC50 5.89; transcription factor); Hsd17b3 (pIC50 6.77; enzyme)
spironolactone: Ar (pIC50 6.17; transcription factor)
estradiol: Ar (pIC50 6.39; transcription factor); Esr1 (pIC50 8.72; transcription factor); Esr2 (pIC50 8.77; transcription factor)
enzalutamide: Ar (pIC50 6.53; transcription factor)
norethisterone: Ar (pIC50 6.92; transcription factor); Esr1 (pKd 9.2; transcription factor); Esr2 (pKd 9.2; transcription factor)
medroxyprogesterone: Ar (pIC50 7.45; transcription factor)
